Organism: Rattus norvegicus
Source: Gene Ontology annotations
Aspect: molecular function
Further genes annotated only to more specific terms: 905
Evidence codes: IBA biological aspect of ancestor; IDA direct assay; IEA electronic annotation; IMP mutant phenotype; ISO sequence orthology; ISS sequence or structural similarity

Genes annotated directly (27):
- Slco1a5: enables, IDA PMID:19129463; IEA
- Slc25a16 (solute carrier family 25 member 16): enables, ISS (has input 3'-dephospho-CoA(2-)); ISO
- Asic1 (acid sensing ion channel subunit 1): enables, IDA PMID:11448963
- Slc47a1 (solute carrier family 47 member 1): enables, IDA PMID:16928787; ISS; ISO
- Slc22a2 (solute carrier family 22 member 2): enables, IDA PMID:10889205; IDA PMID:11758759; IDA PMID:12538837; IDA (has target start location external side of plasma membrane; has target end location cytoplasmic side of plasma membrane; has input N-methyl-4-phenylpyridinium; part of cellular detoxification) PMID:20924140; 4 more
- Slco4a1: enables, IEA; ISS; ISO
- Slc22a6 (solute carrier family 22 member 6): enables, IDA PMID:14675047; IDA PMID:15068970; IDA PMID:23832370; IDA PMID:9228014; 2 more
- Slc29a3 (solute carrier family 29 member 3): enables, ISS; IEA; ISO
- Abcc6 (ATP binding cassette subfamily C member 6): enables, IDA PMID:28111129; IEA
- Slco1a4: enables, IDA PMID:19129463; IEA; ISO
- Ucp1 (uncoupling protein 1): enables, IMP PMID:12479871; IEA; ISO
- Abcc1 (ATP binding cassette subfamily C member 1): enables, IDA PMID:12423064; IEA
- Slc41a1 (solute carrier family 41 member 1): enables, ISS; IEA; ISO
- Slc19a1 (solute carrier family 19 member 1): enables, IMP (has input methyltetrahydrofolate; has target end location retinal blood vessel endothelial cell; has target start location external side of plasma membrane; has target end location cytoplasmic side of plasma membrane) PMID:18762716
- Abcg2 (ATP binding cassette subfamily G member 2): enables, IDA PMID:15255930; IDA (has input mitoxantrone; part of xenobiotic transport across blood-brain barrier) PMID:15773906; ISO
- Slco1a1: enables, IDA PMID:19129463; IEA
- Slc22a1 (solute carrier family 22 member 1): enables, IDA PMID:10570053; IDA PMID:10864577; IDA PMID:11408531; IDA PMID:11502595; 6 more
- Ankh (ANKH inorganic pyrophosphate transport regulator): enables, ISS; ISO
- Slc22a3 (solute carrier family 22 member 3): enables, IDA (has target start location external side of plasma membrane; has target end location cytoplasmic side of plasma membrane; has input p-aminohippurate) PMID:20924140; IEA; IBA; ISO
- Slc22a7 (solute carrier family 22 member 7): enables, IDA PMID:11504818; IDA PMID:21446918; IDA PMID:9650585; IEA; 2 more
- Slco2b1: enables, IDA PMID:10973807; ISO
- Slco1b2: enables, IDA PMID:19129463; IEA; ISO
- Slc22a8 (solute carrier family 22 member 8): enables, IDA PMID:14675047; IDA PMID:23832370; IEA; IBA; 1 more
- Cnnm3 (cyclin and CBS domain divalent metal cation transport mediator 3): enables, IBA; IEA
- Slco1c1: enables, IEA; ISS; ISO
- Slco3a1: enables, ISS; ISO
- Slco4c1: enables, IEA; ISS; ISO

Genes annotated directly: enables, IEA (129):
Abcc3 Abcc9 Aqp10 Aqp3 Aqp9 Bcl6b Cnnm1 Flvcr1 Flvcr2 Gja1 LOC120094289 LOC134480646 LOC134485876 Mfsd1 Mfsd4b2 Mfsd4b3 Mfsd8 Slc12a1 Slc12a2 Slc12a3 Slc12a4 Slc12a5 Slc12a6 Slc12a7 Slc12a9
Slc13a1 Slc13a2 Slc13a3 Slc13a4 Slc13a5 Slc15a1 Slc15a2 Slc15a3 Slc15a4 Slc16a1 Slc16a11 Slc16a13 Slc16a14 Slc16a2 Slc16a3 Slc16a4 Slc16a5 Slc16a6 Slc16a7 Slc16a8 Slc16a9 Slc17a5 Slc17a6 Slc17a7 Slc17a8
Slc17a9 Slc18a1 Slc18a2 Slc18a3 Slc18b1 Slc22a18 Slc22a21 Slc22a4 Slc23a1 Slc23a2 Slc23a3 Slc23a4 Slc2a1 Slc2a10 Slc2a12 Slc2a13 Slc2a2 Slc2a3 Slc2a4 Slc2a5 Slc2a6 Slc2a7 Slc2a8 Slc2a9 Slc35f1
Slc35f6 Slc37a1 Slc37a2 Slc37a3 Slc37a4 Slc43a1 Slc43a2 Slc43a3 Slc44a1 Slc44a4 Slc44a5 Slc45a1 Slc45a2 Slc45a3 Slc49a3 Slc49a4 Slc5a1 Slc5a10 Slc5a11 Slc5a12 Slc5a1l1 Slc5a2 Slc5a3 Slc5a5 Slc5a6
Slc5a7 Slc5a8 Slc5a9 Slc60a1 Slc60a2a Slc60a2b Slc71a1 Slc7a1 Slc7a10 Slc7a11 Slc7a12 Slc7a12l1 Slc7a13 Slc7a14 Slc7a15 Slc7a2 Slc7a3 Slc7a3l1 Slc7a4 Slc7a5 Slc7a6 Slc7a7 Slc7a9 Slco2a1 Slco5a1
Sv2a Sv2b Sv2c Timm23

Genes annotated directly: enables, IBA (16):
- Slc35a4 (solute carrier family 35, member A4)
- Tmem184a
- Sfxn2 (sideroflexin 2)
- Slc25a47 (solute carrier family 25, member 47)
- Slc25a43 (solute carrier family 25, member 43)
- Tmem184b
- Letm2
- Slc35a5 (solute carrier family 35, member A5)
- Slc25a30 (solute carrier family 25, member 30)
- Slc25a48 (solute carrier family 25, member 48)
- Slc25a54 (solute carrier family 25, member 54)
- Sfxn3 (sideroflexin 3)
- Sfxn1 (sideroflexin 1)
- Tmem184c
- Slc25a45 (solute carrier family 25, member 45)
- Slc25a11 (solute carrier family 25 member 11)

Genes annotated directly: enables, IEA; IBA (31):
- Slc67a2 (solute carrier family 67 member 2)
- Slc22a12 (solute carrier family 22 member 12)
- Slc22a17 (solute carrier family 22, member 17)
- Slc16a10 (solute carrier family 16 member 10)
- Slc46a1 (solute carrier family 46 member 1)
- Slc22a23 (solute carrier family 22, member 23)
- Slc22a20 (solute carrier family 22 member 20)
- Slc17a4 (solute carrier family 17, member 4)
- Slc5a4b (solute carrier family 5 (neutral amino acid transporters, system A), member 4b)
- Spns1
- Spns3
- Slc22a25 (solute carrier family 22, member 25)
- Slc71a2 (solute carrier family 71 member 2)
- Spns2
- Slc33a2 (solute carrier family 33 member 2)
- Slc22a14 (solute carrier family 22, member 14)
- Slc15a5 (solute carrier family 15, member 5)
- Slc46a2 (solute carrier family 46, member 2)
- Slc44a2 (solute carrier family 44 member 2)
- Slc17a1 (solute carrier family 17 member 1)
- Slc17a2 (solute carrier family 17, member 2)
- Slc22a22 (solute carrier family 22 member 22)
- Slc22a13 (solute carrier family 22 member 13)
- Slc44a3 (solute carrier family 44, member 3)
- Slc22a28 (solute carrier family 22, member 28)
- Slc5a4 (solute carrier family 5 member 4)
- Svopl (SVOP like)
- Slc22a15 (solute carrier family 22, member 15)
- Slc16a12 (solute carrier family 16, member 12)
- Svop (SV2 related protein)
- Slc22a13l1 (solute carrier family 22 member 13-like 1)

Genes annotated directly: enables, ISO (12):
Abcb1a, Aqp1, Abcc4, Dna2, Slc11a2, Sec61a1, Tmem14c, Slc47a2, Slc51a, Tmem14cl1, Oscp1, Ralbp1

Genes annotated directly: enables, IEA; ISO (11):
- Abcb9 (ATP binding cassette subfamily B member 9)
- Abcc2 (ATP binding cassette subfamily C member 2)
- Mmgt1
- Slc17a3 (solute carrier family 17 member 3)
- Slc22a16 (solute carrier family 22 member 16)
- Slc22a5 (solute carrier family 22 member 5)
- Slc29a4 (solute carrier family 29 member 4)
- Slc35f2 (solute carrier family 35, member F2)
- Slc41a2 (solute carrier family 41 member 2)
- Slc51b (SLC51 subunit beta)
- Slc7a8 (solute carrier family 7 member 8)

Genes annotated directly: enables, IEA; IBA; ISO (4):
- Slc75a1 (solute carrier family 75 member 1)
- Slc22a30 (solute carrier family 22 member 30)
- Slc22a19 (solute carrier family 22, member 19)
- Slc46a3 (solute carrier family 46, member 3)

Complexes and other annotated entities (1):
- Inward rectifying potassium channel complex, Kir6.2-SUR2A: enables, IMP (has input rubidium(1+)) PMID:26621776

GO term: transmembrane transporter activity
Enables the transfer of a substance, usually a specific substance or a group of related substances, from one side of a membrane to the other.
Identifier: GO:0022857
Parent terms: is a transporter activity
Child terms with annotated genes: amine transmembrane transporter activity (9); neurotransmitter transmembrane transporter activity (18); water transmembrane transporter activity (16); monoatomic ion transmembrane transporter activity (739); molybdate ion transmembrane transporter activity (1); bicarbonate transmembrane transporter activity (31); nitrate transmembrane transporter activity (1); carbohydrate transmembrane transporter activity (34); polyol transmembrane transporter activity (10); amino acid transmembrane transporter activity (108); polyamine transmembrane transporter activity (12); urea transmembrane transporter activity (8); nucleobase transmembrane transporter activity (8); choline transmembrane transporter activity (16); heme transmembrane transporter activity (8); efflux transmembrane transporter activity (21); organophosphate ester transmembrane transporter activity (56); quaternary ammonium group transmembrane transporter activity (19); alcohol transmembrane transporter activity (7); nucleobase-containing compound transmembrane transporter activity (64); oxidative phosphorylation uncoupler activity (5); toxin transmembrane transporter activity (8); passive transmembrane transporter activity (490); active transmembrane transporter activity (421); macromolecule transmembrane transporter activity (28); nitric oxide transmembrane transporter activity (1); carbon dioxide transmembrane transporter activity (5); oligopeptide transmembrane transporter activity (14); xenobiotic transmembrane transporter activity (33); carboxylic acid transmembrane transporter activity (193); modified amino acid transmembrane transporter activity (32); vitamin transmembrane transporter activity (34); lipid transmembrane transporter activity (58); acetate ester transmembrane transporter activity (4); azole transmembrane transporter activity (14); carbohydrate derivative transmembrane transporter activity (59); sulfur compound transmembrane transporter activity (66); salt transmembrane transporter activity (11); peptide transmembrane transporter activity (6); dimethylarginine transmembrane transporter activity (1)
